# cytoplasmic ribonucleoprotein granule

Organism: Xenopus tropicalis
Source: Gene Ontology annotations
Aspect: cellular component
Evidence codes: IBA biological aspect of ancestor; IEA electronic annotation; ISS sequence or structural similarity

A ribonucleoprotein granule located in the cytoplasm.

Genes annotated directly (1):
- fmr1 (fragile X messenger ribonucleoprotein 1): located in, ISS; IEA

Genes annotated directly: located in, IEA (9):
casc3 ddx6 edc3 eif4enif1 stau1 upf1 zar1 zar1l zar1l2

Genes annotated directly: is active in, IBA (8):
- blvrb (biliverdin reductase B)
- ago2 (argonaute 2, RISC catalytic component)
- khnyn (KH and NYN domain containing)
- zc3h12a (zinc finger CCCH-type containing 12A)
- ago3 (argonaute 3, RISC catalytic component)
- ago4 (argonaute 4, RISC catalytic component)
- zc3h12b (zinc finger CCCH-type containing 12B)
- zc3h12c (zinc finger CCCH-type containing 12C)

Further genes annotated to more specific terms (101):
- ago1 (argonaute 1, RISC catalytic component)
- arc (activity-regulated cytoskeleton-associated protein)
- asz1 (ankyrin repeat, SAM and basic leucine zipper domain containing 1)
- atxn2 (ataxin 2)
- atxn2l (ataxin 2-like)
- btbd1 (BTB (POZ) domain containing 1)
- btbd2 (BTB domain containing 2)
- cnot1 (CCR4-NOT transcription complex subunit 1)
- cnot2 (CCR4-NOT transcription complex subunit 2)
- cnot3 (CCR4-NOT transcription complex subunit 3)
- cnot8 (CCR4-NOT transcription complex subunit 8)
- cnot9 (CCR4-NOT transcription complex subunit 9)
- csde1 (cold shock domain containing E1)
- dazap2 (DAZ associated protein 2)
- dcp1a (decapping mRNA 1A)
- dcp1b (decapping mRNA 1B)
- dcp2 (decapping mRNA 2)
- dcps (decapping enzyme, scavenger)
- ddx1 (DEAD/H-box helicase 1)
- ddx19b (DEAD-box helicase 19B)
- ddx25 (DEAD-box helicase 25)
- ddx3x (DEAD-box helicase 3 X-linked)
- ddx4 (DEAD-box helicase 4)
- dhx36 (DEAH-box helicase 36)
- dis3l2 (DIS3 like 3'-5' exoribonuclease 2)
- edc4 (enhancer of mRNA decapping 4)
- eif2s1 (eukaryotic translation initiation factor 2 subunit alpha)
- eif3b (eukaryotic translation initiation factor 3 subunit B)
- eif4e2 (eukaryotic translation initiation factor 4E family member 2)
- endov (endonuclease V)
- frx1l (FMR1 autosomal homolog 1)
- fxr1 (FMR1 autosomal homolog 1)
- g3bp1 (GTPase activating protein (SH3 domain) binding protein 1)
- g3bp2 (G3BP stress granule assembly factor 2)
- habp4 (hyaluronan binding protein 4)
- helz (helicase with zinc finger)
- henmt1 (HEN methyltransferase 1)
- ifngr1 (interferon gamma receptor 1)
- igf2bp3 (insulin like growth factor 2 mRNA binding protein 3)
- larp1 (La ribonucleoprotein domain family member 1)
- larp1b (La ribonucleoprotein domain family member 1B)
- larp4 (La ribonucleoprotein domain family member 4)
- larp4b (La ribonucleoprotein domain family member 4B)
- limd1 (LIM domains containing 1)
- lin28a (lin-28 homolog A)
- LOC100490872 (polyadenylate-binding protein 1-B)
- LOC100491668 (eukaryotic translation initiation factor 2 subunit 1)
- lsm1 (LSM1 homolog, mRNA degradation associated)
- lsm10 (LSM10, U7 small nuclear RNA associated)
- lsm14a (LSM14A mRNA processing body assembly factor)
- lsm2 (LSM2 homolog, U6 small nuclear RNA and mRNA degradation associated)
- lsm3 (LSM3 homolog, U6 small nuclear RNA and mRNA degradation associated)
- lsm4 (LSM4 homolog, U6 small nuclear RNA and mRNA degradation associated)
- lsm6 (LSM6 homolog, U6 small nuclear RNA and mRNA degradation associated)
- mael (maelstrom spermatogenic transposon silencer)
- mcrip1 (MAPK regulated corepressor interacting protein 1)
- mcrip2 (MAPK regulated corepressor interacting protein 2)
- MGC89871
- mov10 (Mov10 RNA helicase)
- nufip2 (nuclear FMR1 interacting protein 2)
- pabpc1 (poly(A) binding protein, cytoplasmic 1)
- pabpc4 (poly(A) binding protein cytoplasmic 4)
- pan2 (poly(A) specific ribonuclease subunit PAN2)
- pan3 (poly(A) specific ribonuclease subunit PAN3)
- patl2 (protein associated with topoisomerase II homolog 2)
- piwil2 (piwi-like RNA-mediated gene silencing 2)
- piwil3 (piwi-like RNA-mediated gene silencing 3)
- piwil4 (piwi-like RNA-mediated gene silencing 4)
- pkp1 (plakophilin 1)
- pnrc2 (proline rich nuclear receptor coactivator 2)
- pum1 (pumilio RNA binding family member 1)
- pum2 (pumilio RNA binding family member 2)
- rbpms (RNA binding protein with multiple splicing)
- rbpms2 (RNA binding protein with multiple splicing 2)
- rc3h1 (ring finger and CCCH-type domains 1)
- rock1 (Rho-associated, coiled-coil containing protein kinase 1)
- samd4b (sterile alpha motif domain containing 4B)
- shfl (shiftless antiviral inhibitor of ribosomal frameshifting)
- snrpg (small nuclear ribonucleoprotein polypeptide G)
- ssb (Sjogren syndrome antigen B)
- tardbp (TAR DNA binding protein)
- tdrd1 (tudor domain containing 1)
- tdrd5 (tudor domain containing 5)
- tdrd6 (tudor domain containing 6)
- tdrd7 (tudor domain containing 7)
- tdrkh (tudor and KH domain containing)
- tia1 (TIA1 cytotoxic granule-associated RNA binding protein)
- tial1 (TIA1 cytotoxic granule-associated RNA binding protein-like 1)
- tnrc6a (trinucleotide repeat containing 6A)
- tnrc6b (trinucleotide repeat containing 6B)
- tnrc6c (trinucleotide repeat containing 6C)
- trim71 (tripartite motif containing 71, E3 ubiquitin protein ligase)
- vcp (valosin containing protein)
- wtip (WT1 interacting protein)
- XB5854344 (provisional ortholog of nuclear FMR1 interacting protein 2)
- XB5951253 (provisional ortholog of Mov10 RISC complex RNA helicase)
- ythdf1 (YTH N6-methyladenosine RNA binding protein F1)
- ythdf2 (YTH N6-methyladenosine RNA binding protein F2)
- ythdf3 (YTH N6-methyladenosine RNA binding protein F3)
- zfand1 (zinc finger AN1-type containing 1)
- zfp36 (ZFP36 ring finger protein)

Identifier: GO:0036464
Parent terms: is a ribonucleoprotein granule; part of cytoplasm
Child terms with annotated genes: P-body (51); cytoplasmic stress granule (49); chromatoid body (1); P granule (17); cytoplasmic U snRNP body (1); neuronal ribonucleoprotein granule (2)
